ppfia2
Homo sapiens, Harmonizome dataset GeneRIF Biological Term Annotations

protein tyrosine phosphatase, receptor type, f polypeptide (PTPRF), interacting protein (liprin), alpha 2. The protein encoded by this gene is a member of the LAR protein-tyrosine phosphatase-interacting protein (liprin) family. Liprins interact with members of LAR family of transmembrane protein tyrosine phosphatases, which are known to be important for axon guidance and mammary gland development. It has been proposed that liprins are multivalent proteins that form complex structures and act as scaffolds for the recruitment and anchoring of LAR family of tyrosine phosphatases. This protein has been shown to bind the calcium/calmodulin-dependent serine protein kinase (MAGUK family) protein (also known as CASK) and proposed to regulate higher-order brain functions in mammals. Alternative splicing results in multiple transcript variants. [provided by RefSeq, Sep 2013] (NCBI Entrez Gene Database, 8499)

Set type: biological term
Association: gene-biological term associations from literature-supported statements describing functions of genes
Measurement: association by literature curation

Genes (4):
- BLTP3B (bridge-like lipid transfer protein family member 3B)
- MYP3 (myopia 3 (high grade, autosomal dominant))
- PPFIA2 (PPFI scaffold protein A2)
- PTPRR (protein tyrosine phosphatase receptor type R)
